Organism: Homo sapiens
Source: IntOGen compendium of mutational cancer drivers

Drivers (5):
- ATRX (ATRX chromatin remodeler): loss of function, (8% of 50 samples, HARTWIG_WGS_SARCNOS_2023)
- SUZ12 (SUZ12 polycomb repressive complex 2 subunit): activating, (4% of 50 samples, HARTWIG_WGS_SARCNOS_2023)
- AKT1 (AKT serine/threonine kinase 1): activating, (4% of 50 samples, HARTWIG_WGS_SARCNOS_2023)
- TP53 (tumor protein p53): loss of function, (12% of 50 samples, HARTWIG_WGS_SARCNOS_2023)
- CACNA1D (calcium voltage-gated channel subunit alpha1 D): activating, (4% of 50 samples, HARTWIG_WGS_SARCNOS_2023)

Gene list: Driver genes in SARCNOS
Parent terms: is a Cancer driver genes, all tumour types
